tyrosyl-tRNA aminoacylation
Arabidopsis thaliana, Gene Ontology annotations

The process of coupling tyrosine to tyrosyl-tRNA, catalyzed by tyrosyl-tRNA synthetase. The tyrosyl-tRNA synthetase is a class-I synthetase. The activated amino acid is transferred to the 2'-OH group of a tyrosine-accetping tRNA. The 2'-O-aminoacyl-tRNA will ultimately migrate to the 3' position via transesterification.

Identifier: GO:0006437
Parent terms: is a tRNA aminoacylation for protein translation
Child terms with annotated genes: mitochondrial tyrosyl-tRNA aminoacylation (1)
Aspect: biological process
Evidence codes: IBA biological aspect of ancestor; IEA electronic annotation

Genes annotated directly (3):
- EMB2768 (Tyrosyl-tRNA synthetase, class Ib, bacterial/mitochondrial): involved in, IEA
- AT2G33840 (Tyrosyl-tRNA synthetase, class Ib, bacterial/mitochondrial): involved in, IBA
- AT1G28350 (Nucleotidylyl transferase superfamily protein): involved in, IBA
